Organism: Mus musculus
Source: Alliance of Genome Resources disease annotations
Evidence codes: IEA electronic annotation

Associated genes (1):
- Mars2 (methionine-tRNA synthetase 2 (mitochondrial)): implicated via orthology, IEA based on MARS2 (Hsa)

Disease: combined oxidative phosphorylation deficiency 25
A combined oxidative phosphorylation deficiency that has material basis in homozygous or compound heterozygous mutation in the MARS2 gene on chromosome 2q33.1.
Identifier: DOID:0111468
Synonyms: COMBINED OXIDATIVE PHOSPHORYLATION DEFECT TYPE 25; COXPD25
Parent terms: is a autosomal recessive disease; is a combined oxidative phosphorylation deficiency
